GO term: microtubule nucleation
Species: Xenopus tropicalis
Database: Gene Ontology annotations
Description: The process in which tubulin alpha-beta heterodimers begin aggregation to form an oligomeric tubulin structure (a microtubule seed). Microtubule nucleation is the initiating step in the formation of a microtubule in the absence of any existing microtubules ('de novo' microtubule formation).
Identifier: GO:0007020
Parent terms: is a microtubule cytoskeleton organization; part of microtubule polymerization
Child terms with annotated genes: microtubule nucleation by microtubule organizing center (3)
Aspect: biological process
Evidence codes: IBA biological aspect of ancestor; IEA electronic annotation; ISS sequence or structural similarity

Genes annotated directly (1):
- clasp1 (cytoplasmic linker associated protein 1): acts upstream of or within, ISS

Genes annotated directly: acts upstream of or within, IEA | involved in, IBA (6):
- tubg1 (tubulin gamma 1)
- tubgcp5 (tubulin gamma complex component 5)
- tubgcp2 (tubulin gamma complex component 2)
- tubgcp3 (tubulin gamma complex component 3)
- tubgcp6 (tubulin gamma complex component 6)
- tubgcp4 (tubulin gamma complex component 4)

Genes annotated directly: involved in, IBA (9):
- slain1 (SLAIN motif family member 1)
- slain2 (SLAIN motif family member 2)
- pcnt (pericentrin)
- nedd1 (NEDD1 gamma-tubulin ring complex targeting factor)
- akap9 (A-kinase anchoring protein 9)
- ndel1 (nudE neurodevelopment protein 1 like 1)
- ccdc57 (coiled-coil domain containing 57)
- nde1 (nudE neurodevelopment protein 1)
- haus2 (HAUS augmin like complex subunit 2)

Further genes annotated to more specific terms (3):
- cep192 (centrosomal protein 192kDa)
- mzt1 (mitotic spindle organizing protein 1)
- nin (ninein)
